phototaxis (GO:0042331)
Drosophila melanogaster, FlyEnrichr library GO Biological Process 2018

Set type: genes annotated to a Gene Ontology biological process

Genes (20):
- Ace (Acetylcholine esterase)
- CarT (Carcinine transporter)
- cdm (cadmus)
- dlg1 (discs large 1)
- Gr28b (Gustatory receptor 28b)
- Gycalpha99B (Guanylyl cyclase alpha-subunit at 99B)
- lap (like-AP180)
- M6 (M6)
- ninaE (neither inactivation nor afterpotential E)
- Nmdar1 (NMDA receptor 1)
- nonA (no on or off transient A)
- Ptth (Prothoracicotropic hormone)
- Sec15 (Secretory 15)
- slgA (sluggish A)
- Surf1 (Surfeit 1)
- svp (seven up)
- tim (timeless)
- Timp (Tissue inhibitor of metalloproteases)
- tor (torso)
- TrpA1 (Transient receptor potential cation channel A1)
